alpha thalassemia-X-linked intellectual disability syndrome
Mus musculus, Alliance of Genome Resources disease annotations

A syndrome characterized by a variable phenotype including distinctive craniofacial features, genital anomalies, hypotonia, and mild-to-profound developmental delay or intellectual disability, and alpha thalassemia that has material basis in mutation in the ATRX gene on Xq21.

Identifier: DOID:0110030
Synonyms: alpha-thalassemia/intellectual disability syndrome; alpha-thalassemia-mental retardation syndrome, nondeletion type; alpha-thalassemia mental retardation syndrome, non deletion type, X-linked; alpha-thalassemia-mental retardation syndrome, nondeletion type, X-linked; alpha-thalassemia-mental retardation, X-linked; Alpha-thalassemia X-linked mental retardation syndrome
Parent terms: is a X-linked dominant disease; is a alpha thalassemia; is a syndrome; is a X-Linked Intellectual Developmental Disorders
Evidence codes: IEA electronic annotation; TAS traceable author statement

Associated genes (1):
- Atrx (ATRX, chromatin remodeler): implicated, TAS (Atrx<tm1Rjg>) PMID:15668733; TAS (Atrx<tm1Rjg>) PMID:19088125 | implicated via orthology, IEA based on ATRX (Hsa), atrx (Dre)
